# MP_ABNORMAL_SOMATIC_SENSORY_SYSTEM_MORPHOLOGY

Organism: Mus musculus
Source: MSigDB 2026.2.Mm, Mammalian Phenotype Ontology

any structural anomaly of the neural tissue involved in the transmission of sensory signals

Members (713):
Eps8, Ncam1, Chrd, Gabra5, Atp8a2, Sun1, Irs2, Marveld2, Tcof1, Hr, Grxcr2, Grn, H2bc21, Mef2d, Wdpcp, Camk2a, Slc19a2, Clcc1, Ccdc66, Bbs2, Uchl1, Ubb, Noto, Sox10, Optn,
Bhlhe23, Ephb1, Myo3a, Fat3, Ercc1, Pxdn, Nphp1, Cdkn1b, Otog, Nmnat2, Nrp1, Megf10, Bdnf, Bbs12, Rtbdn, Mctp1, Ripor2, Etv1, Kmt2a, Ldlr, Cfap418, Uchl3, Mks1, Crb1, Dvl3,
Sdccag8, Slc12a2, Ercc6, Meis2, Ucn, Prox1, Tbx1, Synj2, Mycn, Hoxa2, Rdh12, Hmx3, Ift27, Or10a4, Pomgnt1, Vmn2r116, Cngb1, Arl3, E2f1, Guca1a, Ccl2, Cx3cr1, Kit, Ptf1a, Kcnv2,
Rd3, Pls1, Fgf20, Lztfl1, Slc4a3, Ap1g1, Kcne1, Ntf5, Gsx2, Atxn7, Opa3, Fezf2, Lamb2, Mcoln3, Tlr4, Efnb2, Stra6, Tub, Phex, Carns1, Ntrk1, Clcn7, Strc, Adgrv1, Mesp2,
Olig2, Spry2, Six1, Heyl, Rpgrip1l, Syne2, Npc1, Slitrk6, Atp6v1b1, Sec24b, Bbs4, Zeb1, Gdap1, Nptn, Pcdh15, Bcl2l11, Ntn3, Elmod3, Usp45, Abca4, Dram2, Slc44a2, Map3k12, Psph, Chd7,
Bsg, Cerkl, Megf11, Lama2, Casp3, Hs2st1, Myo15a, Kcnb1, Trappc9, Gnptab, Fezf1, Clcn2, Whrn, Ppargc1a, Foxi3, Cited2, Cib3, Hgf, Gng8, Mertk, Cldn11, Efna2, Ildr1, Slc24a1, Myo7a,
Panx1, Fscn2, Tubgcp4, Ttll5, Bbs1, Klhl18, Chl1, Msrb3, Gap43, C1qtnf5, Kif5c, Scarb2, Zic5, Egr2, Artn, Cldn9, Pdzd7, Nefh, Sh2d3c, Glrb, Tmem43, Ptpn13, Atoh7, Shc1, Fgf10,
Camsap3, Rlbp1, Tulp3, Opn1sw, Atp8b1, Gas1, Thrb, Hoxa1, Tenm2, Lgr4, Psap, Prickle1, Tulp1, Cdkn2a, Tmem107, Ift56, Idua, Ephb2, Mir124a-1hg, Dcc, Ntrk3, Folr1, Polb, Fam151b, Tecta,
Abcb5, H13, Cyp4v3, Slc1a1, Psen1, Pjvk, Npr2, Oat, Erbb3, Sag, Phox2a, Cdkn2d, Cacng2, Gata3, Gnat2, Rgn, Rbp4, Slc7a14, Cngb3, Barhl2, Ppt1, Actb, Clcn3, Cobl, Reln,
Olig1, Prdm13, Fasl, Cep250, Polg, Agtpbp1, Ercc8, Myh10, Rest, Adrb2, Chrna10, Elovl4, Rp1, Ptpn6, Rab23, Ankrd6, Ptk7, Nxnl2, Irx6, Rpgrip1, Pde6a, Hoxb8, Numb, 4933434E20Rik, P2rx2,
Cdc14a, Gngt1, Gbx2, Tfap2a, Sema3a, Rab7, Plscr5, Nedd4, Pmp22, Jag1, Man2b1, Msgn1, Rorb, Erbb4, Fbxo45, Cetn2, Espn, Baiap2l2, Kifbp, Disp1, Rpl24, Egflam, Osbpl2, Phox2b, Cabp4,
Tomt, Msi1, Mpzl2, Rp2, Rab28, Iqcb1, Opn4, Pnpla2, Ntrk2, Tmem138, Neurod1, Ctnna1, Ndn, Fzd4, Dst, Ror2, Nrarp, Esr2, Gabbr1, Atoh1, Osm, Mfsd2a, Jag2, Gal, Map3k1,
Cd86, Rbp1, Yap1, Rp1l1, Dnajc5, Lca5, Pax3, Bbs10, Lamc3, Scube1, Tprn, Ntf3, Enkd1, Espnl, Shc2, Ascl1, Gfra2, Sema4a, Klf7, Runx3, Uncx, Cox14, Gjb6, Bmp4, Opa1,
Cacna1s, Apoe, Hoxb13, Sort1, Ret, Mfrp, Etv5, Slc6a6, Nsun2, Pou4f3, Vldlr, Lrat, Pdgfrb, Ebf2, Fam161a, Gpr143, Myo6, Hipk2, Rs1, Plxna4, Smoc1, Itga8, Lpcat1, Nr1h2, Mpv17,
Cpeb2, Sema6a, Eya1, Alg10, Mir124a-1, Lmo7, Asrgl1, Ndp, Sirt1, Tmem63b, Mir96, Otof, Vsx2, Trpc2, Dab1, Tshr, Npy1r, Gdf15, Alms1, Trp73, Prph, Foxc1, Traf4, Chrna9, Clrn1,
Tmprss3, Impg1, Tenm3, Col4a1, Pde6c, Nrl, Smpx, Spata7, Gbx1, Igf1r, B3gnt2, Nefl, Pax2, Plxna2, Neurog2, Atf2, Arl6, Slc12a7, Samd7, Cacna1d, Ffar3, Vmn1r49, Pknox2, Mkks, Fkbp8,
Pikfyve, Foxn4, Prcd, Dscam, Klc2, Nr2e3, Lrrn1, Calca, Vcl, Nphp4, Gnb3, Tbr1, Grxcr1, Epor, Barhl1, Ap3d1, Nr2f1, Trp53bp2, Cckar, Plxnb2, Cd36, Mitf, Cnga2, Vac14, Vax2,
Gfra1, Wbp2, Gnat1, Naglu, Hpn, Insc, Prkcq, Abcd2, Igfbp3, Retreg1, Kcnq1, Or10a5, Cfh, Cd46, Acan, Stk38, Epg5, Hoxd1, Nrtn, Pou4f2, Amigo2, Vmn2r117, Sall3, Prss56, Bhlhe22,
Rora, Aldh1a2, Gdnf, Nrg1, Vangl1, Or2b4, Cmah, Notch1, Chtop, Cep78, Lemd2, Lifr, Ar, Crx, Lhfpl5, Gpx1, Serpinf1, Cib2, Pde6g, Gucy2d, Pfdn5, Scrib, Kcnq4, Avil, Gucy2e,
Sox2, Fos, Egfr, Slc26a4, Rb1, Sostdc1, Pdcd1, Chm, Slc17a8, Pex1, Slc25a13, Ppip5k2, Sh3pxd2b, Slc25a46, Atp1b2, Rap1gds1, Dynlrb1, Aifm1, Slc45a4, Triobp, Cc2d2a, Med23, Casp2, Crocc, Fst,
Pou3f4, Cacna1f, Pcare, Otx2, Ttll3, Fgfr1, Bmpr1b, Slc4a7, Mettl23, Pou1f1, Crmp1, Mecom, Ush1c, Elmod1, Ror1, Pde6b, Tmie, Hes5, Reep6, C3ar1, Sstr2, Sdhd, Bcar3, Gas2l2, Trim2,
Efna5, Etv4, Eml1, Ocm, Wfs1, Bax, Sstr1, Vps54, Ush1g, Zfp106, Atf6, Erbb2, Mdm1, Cdh23, Arl2bp, Prdm12, Emx2, Adcy3, Dlx5, Ahi1, Bace1, Lgals1, Hes1, Thra, Bsn,
Tmc1, Morc2a, Arsg, Mtnr1a, Crkl, Fbxo2, Tmem135, Islr2, Galr2, Lfng, Dock3, Cntn2, Vsx1, Pde6d, Asic3, Ngf, Rdx, Ldhb, Cachd1, Ptprf, Mirc35hg, Dll1, Slc7a8, Entpd3, Vax1,
Gja10, Hsp90aa1, Col11a1, Or10a2, Ebf3, Atf5, Rpgr, Rdh10, Grk1, Nr2e1, Stk32a, Gt(ROSA)26Sor, Alcam, Mif, Kdr, Cacnb3, Stk38l, Fat4, Tbx18, Mfsd8, Ttc8, Fgfr3, Usp53, Dll3, Bcl2,
Pax8, Prph2, mt-Nd6, Egr3, Lrp5, Gfra3, Rom1, Tmtc4, Cep290, Arsa, Ids, Sh3pxd2a, Bbs7, Cnga3, Rpe65, Neurog1, Gabrb3, Cldn14, Cys1, Tlcd3b, L1cam, Vangl2, Frzb, Cnga1, Zic2,
Ccr2, Nxnl1, Vmn2r1, Kcnma1, Gsdme, Srrm4, Slk, Cln8, Wdr81, Prps1, Tyr, Nrp2, Cct2, Elp1, Prom1, Kcnj10, Gfi1, Prickle3, Lmx1b, Gas2, Gdf11, Hesx1, Igf1, Amigo1, Kirrel3,
Ctsd, Ngfr, Impg2, Myo3b, Dscaml1, Cln3, Rho, Gucy1a1, Fmr1, Nog, Cyp26a1, Slc26a5, Slc12a6, Loxhd1, Grid1, Fgf3, Crim1, S1pr2, Nmnat1, Slc9a1, Ush2a, Nppc, Pou4f1, Lmx1a, Mapk8,
Irx5, Gabrb2, Dchs1, Nfkb1, Aipl1, Hoxb1, Syne4, Tgfb2, Sod1, Pank2, Actg1, Rdh13, Ednrb, Celsr1, Epha5, Vmn2r81, Gpsm2, Drgx, Gpr75, Rbp3, Hcar1, Agpat3, Lrp6, Col4a2, Hoxb2,
Pdpk1, Eps8l2, Clic5, Mpp4, Gars1, Ptch1, C3, Hrk, Ptprq, Slc1a3, Npy2r, Erc2, Atp2b2

Exact source: MP:0000959
